GO term: protein homooligomerization
Species: Mus musculus
Database: Gene Ontology annotations
Description: The process of creating protein oligomers, compounds composed of a small number, usually between three and ten, of identical component monomers. Oligomers may be formed by the polymerization of a number of monomers or the depolymerization of a large protein polymer.
Identifier: GO:0051260
Synonyms: protein homooligomer assembly; protein homooligomer biosynthesis; protein homooligomer biosynthetic process; protein homooligomer formation
Parent terms: is a protein complex oligomerization
Child terms with annotated genes: protein homotetramerization (91); protein homotrimerization (16)
Aspect: biological process
Evidence codes: EXP inferred from experiment; IBA biological aspect of ancestor; IDA direct assay; IEA electronic annotation; IPI physical interaction; ISO sequence orthology; ISS sequence or structural similarity

Genes annotated directly (25):
- Comp (cartilage oligomeric matrix protein): involved in, IDA PMID:32747625; IEA; ISO
- Ugt1a1 (UDP glucuronosyltransferase 1 family, polypeptide A1): acts upstream of or within, IDA PMID:32093886
- Gsdmd (gasdermin D): involved in, IDA PMID:27383986; ISO
- Rom1 (rod outer segment membrane protein 1): acts upstream of or within, IPI with Rom1 PMID:20055437 | involved in, IEA
- Vstm5 (V-set and transmembrane domain containing 5): involved in, IDA PMID:27683913
- Vwa1 (von Willebrand factor A domain containing 1): acts upstream of or within, IDA PMID:23300779
- Rbmxl1 (RNA binding motif protein, X-linked like-1): involved in, ISS
- Ripor2 (RHO family interacting cell polarization regulator 2): involved in, IDA PMID:27269051
- Prph2 (peripherin 2): acts upstream of or within, IPI with Prph2 PMID:20055437 | involved in, IEA
- Tmem120a (transmembrane protein 120A): involved in, IDA PMID:26024229; IEA; ISO
- Nlrp3 (NLR family, pyrin domain containing 3): involved in, IDA PMID:34861190; IEA; ISO
- Cep57 (centrosomal protein 57): involved in, IPI with Cep57 PMID:18294141
- Als2 (alsin Rho guanine nucleotide exchange factor): acts upstream of or within, ISO
- Peg10 (paternally expressed 10): involved in, IDA PMID:34413232
- Kcnc2 (potassium voltage gated channel, Shaw-related subfamily, member 2): involved in, IEA; ISS; ISO
- Otol1 (otolin 1): involved in, IDA PMID:20856818
- Cyren (cell cycle regulator of NHEJ): involved in, EXP PMID:30017584
- Nlrc4 (NLR family, CARD domain containing 4): involved in, IDA PMID:21874021
- Prf1 (perforin 1 (pore forming protein)): involved in, IDA PMID:21037563; IDA PMID:35148176; IEA; ISO
- Nlrp6 (NLR family, pyrin domain containing 6): involved in, IDA PMID:34678144; IEA; ISO
- Letm1 (leucine zipper-EF-hand containing transmembrane protein 1): involved in, IDA PMID:27669901
- Ugt2b1 (UDP glucuronosyltransferase 2 family, polypeptide B1): acts upstream of or within, IDA PMID:32093886
- Ninj1 (ninjurin 1): involved in, IDA PMID:24917672; IDA PMID:33472215; IDA PMID:38396301; ISO
- Trim72 (tripartite motif-containing 72): involved in, IPI with Trim72 PMID:19043407
- Aqp11 (aquaporin 11): involved in, IDA PMID:21118806; IEA; ISO

Genes annotated directly: involved in, IEA (52):
Kcng1 Shkbp1 Prnd Kcns3 Prnp Kctd6 Kctd19 Kctd11 Kcng4 Kctd21 Kcna7 Tnfaip1 Kcns1 Kctd15 Kctd14 Kcnf1 Kcnc4 Kcna10 Kcnd2 Kctd1 Kcna6 Kctd2 Kcnb1 Kcna5 Kcna1
Kcnc1 Kcnv2 Kcnb2 Kctd5 Kcnv1 Kctd12 Kctd9 Kctd10 Kctd17 Kctd12b Kcnrg Kcna2 Kcnc3 Kcng2 Kcng3 Kctd13 Kctd3 Kctd8 Kctd4 Kctd18 Kcna4 Kcna3 Kctd16 Kctd7 Kcnd1
Kcnd3 Kcns2

Genes annotated directly: involved in, ISO (13):
App, Dele1, Dnm1, Iapp, Lzts3, Mapt, Mospd2, Nsf, Pdcd6ip, Prmt1, Prmt8, Syp, Tspyl5

Genes annotated directly: involved in, IBA (4):
Rnf112, Atl2, Atl3, Atl1

Genes annotated directly: involved in, ISO; IEA (4):
Slc22a1, Sgtb, Slc22a6, Sgta

Genes annotated directly: involved in, ISS; IEA; ISO (20):
- Bcl10 (B cell leukemia/lymphoma 10)
- Bend3 (BEN domain containing 3)
- C9 (complement component 9)
- Calhm1 (calcium homeostasis modulator 1)
- Card11 (caspase recruitment domain family, member 11)
- Card9 (caspase recruitment domain family, member 9)
- Ect2 (epithelial cell transforming 2)
- Ehd3 (EH-domain containing 3)
- Ehd4 (EH-domain containing 4)
- Elavl1 (ELAV like RNA binding protein 1)
- Jmjd6 (jumonji domain containing 6)
- Pnpt1 (polyribonucleotide nucleotidyltransferase 1)
- Polq (polymerase (DNA directed), theta)
- Pxdn (peroxidasin)
- Pycard (PYD and CARD domain containing)
- Rs1 (retinoschisis (X-linked, juvenile) 1 (human))
- Tifa (TRAF-interacting protein with forkhead-associated domain)
- Trp53bp1 (transformation related protein 53 binding protein 1)
- Upb1 (ureidopropionase, beta)
- Zbtb1 (zinc finger and BTB domain containing 1)

Genes annotated directly: involved in, ISS; ISO (11):
Rnf135, Blm, Spast, Mpp2, Tgm2, Samd1, Nlrp1a, Zfp746, Nlrp1b, Arc, Adcy8

Genes annotated directly: involved in, IEA; ISO (12):
Alad, Basp1, Chmp2a, Ehd1, Fus, G3bp2, Glra3, Ikzf4, Micu1, Nacc2, Ripk2, Tmem70

Further genes annotated to more specific terms (103):
Acaca Acacb Acot13 Aldh1a2 Aldh1a3 Aldh9a1 Aldoa Alox5ap Apip Appl2 Aqp2 Aqp4 Aqp5 B2m Cbr4 Cby1 Cdadc1 Clybl Crtc1 Crtc2 Crtc3 Cryz Cth Defa1 Defa10
Defa11 Defa13 Defa14 Defa15 Defa16 Defa17 Defa2 Defa23 Defa24 Defa25 Defa26 Defa27 Defa28 Defa3 Defa30 Defa31 Defa34 Defa40 Defa5 Defa7 Defa8 Defa9 Evl Gbp5 Gls
Gnmt Golga2 Gria3 Hcn1 Hprt1 Hsd17b10 Icam5 Itlnb Itpr1 Itpr3 Kcnj12 Kcnj2 Kcnn4 Kcnt1 Mat1a Mbl1 Mcoln1 Me1 Mif Mlkl Osbpl2 P2rx3 P2rx7 Palb2 Pkd2
Pkd2l1 Ryr1 Ryr3 Samhd1 Scara5 Shmt1 Shmt2 Sigmar1 Slc1a2 Slc1a5 Sod2 Ssbp1 Steap4 Sycp1 Tcra Tdo2 Thg1l Tk1 Trpa1 Trpm2 Trpm3 Trpm4 Trpm7 Trpv1 Trpv5
Trpv6 Usp16 Vasp
